Organism: Mus musculus
Source: miEAA, miRTarBase mature

microRNAs (4):
- mmu-miR-3470b
- mmu-miR-324-3p
- mmu-miR-145a-5p
- mmu-miR-377-3p

microRNA set: Cog7
